Amniotic band syndrome
Homo sapiens, Enrichr library Rare Diseases AutoRIF ARCHS4 Predictions

Set type: genes associated with a disease
Resource: https://amp.pharm.mssm.edu/geneshot/

Genes (200):
ABL1, ACIN1, ACTN1, ACTN4, ADAM9, ADIPOR2, AFF4, AKT1, AMOTL1, ANKRD52, ANO6, AP3D1, APP, ARFGEF2, ARHGAP35, ATP2A2, ATP2B4, ATRN, ATXN2L, BCL9L, BLTP2, BPNT2, C1S, CALR, CANX,
CAPN2, CAVIN1, CDC42BPB, CDC42EP1, CERS2, CHD4, CHPF2, CKAP4, CLIC4, CLTC, CLUH, CNOT1, CNOT12, COL12A1, COL16A1, COL18A1, COL5A1, CRIM1, CTNNA1, CTNND1, DAG1, DOCK1, DSP, DYNC1H1, ECE1,
EHD2, EIF4G1, EPB41L2, ERF, ESYT2, EVC, EXT1, FAM120A, FAM168B, FBN1, FKBP10, FLII, FLNA, FLNB, FN1, FRMD6, FSTL1, FUBP3, GALNT2, GANAB, GBF1, GCN1, GLUD1, GNG12, GPR107,
GTF3C1, HDGF, HDLBP, HECTD1, HEG1, HNRNPL, HNRNPUL1, HUWE1, HYOU1, ICMT, IGF2R, IL6ST, INPPL1, IPO7, ISY1-RAB43, ITGB1, KDM5C, KHSRP, KIF13A, KIF1C, KIRREL1, LAMB1, LAMB2, LAMC1, LARP1,
LASP1, LIMA1, LMNB2, LMO7, LRP1, LRP5, LRRC59, MAP4, MGAT4B, MINK1, MLEC, MOGS, MPRIP, MRC2, MTOR, MYH9, MYO1B, MYO1C, MYOF, NCKAP1, NDST1, NEURL4, NFE2L1, NIBAN2, NID1,
NOMO1, NOMO2, NOP9, NOTCH2, OSBP, OSMR, P4HB, PICALM, PIEZO1, PLOD1, PLXNB2, POFUT1, POFUT2, POLR2A, PRPF8, PRRC2A, PTK7, PTPN11, PTPRK, PVR, PXDN, RAB11FIP5, RAD23B, RALGAPB, RRBP1,
SBF1, SDC1, SEC16A, SEC61A1, SENP3, SERPINH1, SH3PXD2A, SHC1, SKI, SLC12A4, SLC38A2, SLC39A14, SLC39A7, SLC4A2, SLC7A1, SMG5, SNX33, SPTAN1, SPTBN1, STRN, SUPT6H, SURF4, TAF15, TAOK2, TEAD1,
TGFBR2, TLN1, TM9SF3, TM9SF4, TMEM63B, TPM4, TRAM2, TRIO, TRIP12, TRRAP, TSPAN9, U2AF2, UBE3C, UBFD1, UBP1, UBR4, UGGT1, UPF1, VCL, WDR1, WWC2, YAP1, ZC3H7B, ZDHHC5, ZFP91
